increased guard hair length
Mus musculus, Mouse Genome Informatics, Mammalian Phenotype annotations of single-gene genotypes

increase in the length of the long, straight truncal hairs that contain two air cells in the medulla

Identifier: MP:0009271
Parent terms: is a abnormal guard hair length

Genes whose perturbation gives this phenotype (1):
- Fgf5 (fibroblast growth factor 5): Fgf5<go>/Fgf5<go> PMID:6397398
